# forebrain (part 1 of 3)

Organism: Danio rerio
Source: Alliance of Genome Resources curated wild-type expression
Aspect: zebrafish anatomy
Further genes annotated only to more specific terms: 2190

The most anterior region the brain including both the telencephalon and diencephalon.

Genes expressed here (951):
- aamp: (Hatching:Long-pec, RNA in situ); (Pharyngula:High-pec, RNA in situ); 2 more
- abca1a (ATP binding cassette subfamily A member 1a): (Segmentation:14-19 somites, RNA in situ)
- abcc8: (Pharyngula:High-pec, RNA in situ) PMID:16317080
- adcyap1b: (Pharyngula:Prim-5, RNA in situ) PMID:16888233
- adgrl3.1: (Pharyngula:Prim-25, RNA in situ) PMID:27692237; (Hatching:Long-pec, RNA in situ) PMID:27692237
- adgrv1: (Pharyngula:Prim-15, RNA in situ); (Pharyngula:Prim-5, RNA in situ) PMID:15979825; 2 more
- adka: (Segmentation:20-25 somites, RNA in situ); (Segmentation:26+ somites, RNA in situ); 1 more
- adnpa: (Pharyngula:Prim-25, RNA in situ) PMID:32533114; (Pharyngula:Prim-5, RNA in situ) PMID:32533114; 3 more
- adnpb: (Pharyngula:Prim-5, RNA in situ) PMID:32533114; (Hatching:Long-pec, RNA in situ) PMID:32533114
- adra2a (adrenoceptor alpha 2A): (Adult, immunohistochemistry) PMID:18300261
- afap1l2: (Pharyngula:Prim-5, RNA in situ) PMID:30521666
- agrn: (Pharyngula:Prim-5, RNA in situ) PMID:17110391
- ahctf1 (AT-hook containing transcription factor 1): (Hatching:Long-pec, RNA in situ) PMID:19073184
- ahi1: (Pharyngula:Prim-5, RNA in situ) PMID:21959375
- ak3: (Pharyngula:Prim-5, RNA in situ)
- akap12b (A-kinase anchoring protein 12b): (Pharyngula:Prim-5, RNA in situ)
- alcamb: (Segmentation:26+ somites, RNA in situ); (Segmentation:14-19 somites, RNA in situ); 2 more
- aldocb: (Pharyngula:Prim-25, RNA in situ); (Hatching:Long-pec, RNA in situ)
- alk: (Hatching:Long-pec, RNA in situ) PMID:23667670; (Pharyngula:Prim-5, RNA in situ) PMID:23667670
- alkbh4: (Pharyngula:Prim-5, RNA in situ) PMID:28924386
- alpl: (Pharyngula:Prim-25, RNA in situ); (Pharyngula:Prim-15, RNA in situ)
- amigo1: (Pharyngula:Prim-5, immunohistochemistry) PMID:21527633
- amotl2a: (Segmentation:14-19 somites, RNA in situ)
- angpt1: (Pharyngula:Prim-5, RNA in situ) PMID:23959107
- aph1b: (Pharyngula:Prim-5, RNA in situ) PMID:16464238
- aplp1: (Pharyngula:Prim-5, RNA in situ) PMID:32576936
- aplp2: (Pharyngula:Prim-25, RNA in situ) PMID:22275008
- appa: (Pharyngula:Prim-25, RNA in situ) PMID:22275008
- appb: (Pharyngula:Prim-5, RNA in situ) PMID:32576936
- arf4b: (Larval:Protruding-mouth, RNA in situ) PMID:23000284
- arhgap32b: (Pharyngula:Prim-5, RNA in situ); (Segmentation:20-25 somites, RNA in situ); 3 more
- arhgef2a: (Segmentation:14-19 somites, RNA in situ)
- arnt2: (Segmentation:14-19 somites, RNA in situ) PMID:12151636
- arrb2b: (Segmentation:20-25 somites, RNA in situ) PMID:25555130; (Segmentation:14-19 somites, RNA in situ) PMID:25555130; 1 more
- arxa: (Pharyngula:Prim-15, RNA in situ); (Pharyngula:High-pec, RNA in situ); 5 more
- ascl1a (achaete-scute family bHLH transcription factor 1a): (Segmentation:10-13 somites, RNA in situ) PMID:7813774; (Segmentation:10-13 somites, RNA in situ) PMID:9007243; 6 more
- ascl1b: (Pharyngula:Prim-15, RNA in situ) PMID:7813774; (Pharyngula:Prim-15, RNA in situ); 2 more
- atg5: (Pharyngula:Prim-5, immunohistochemistry) PMID:22082871; (Segmentation:14-19 somites, RNA in situ) PMID:22082871
- atp1a3al: (Segmentation:14-19 somites, RNA in situ)
- atp1b2a: (Hatching:Long-pec, RNA in situ); (Pharyngula:Prim-25, RNA in situ); 4 more
- atp1b3a: (Segmentation:20-25 somites, RNA in situ) PMID:8951667
- atp1b3b: (Hatching:Long-pec, RNA in situ); (Pharyngula:Prim-25, RNA in situ)
- atp6ap2: (Pharyngula:Prim-25, RNA in situ); (Hatching:Long-pec, RNA in situ)
- atp6v0ca: (Pharyngula:Prim-5, RNA in situ) PMID:18356958; (Larval:Day 5, RNA in situ) PMID:18356958; 7 more
- atp6v0cb: (Pharyngula:Prim-25, RNA in situ); (Hatching:Long-pec, RNA in situ); 3 more
- atrn: (Pharyngula:Prim-5, RNA in situ) PMID:28924386
- aurkb: (Pharyngula:Prim-5, RNA in situ) PMID:38850245
- auts2a: (Pharyngula:Prim-5, RNA in situ) PMID:23349641
- avpr1aa: (Pharyngula:Prim-5, RNA in situ) PMID:23830982
- avpr1ab: (Pharyngula:Prim-5, RNA in situ) PMID:23830982
- axin1 (axin 1): (Hatching:Long-pec, RNA in situ) PMID:17678853; (Larval:Protruding-mouth, RNA in situ) PMID:17678853
- barhl2: (Larval:Day 5, RNA in situ); (Hatching:Long-pec, RNA in situ); 3 more
- bcan (brevican): (Larval:Day 5, immunohistochemistry) PMID:25490391; (Larval:Protruding-mouth, RNA in situ) PMID:25490391
- bcl6aa: (Pharyngula:Prim-25, RNA in situ) PMID:23669349
- bdnf: (Pharyngula:Prim-25, RNA in situ); (Hatching:Long-pec, RNA in situ); 2 more
- bhlhe22: (Segmentation:20-25 somites, RNA in situ); (Larval:Day 5, RNA in situ); 5 more
- bicd2b: (Hatching:Long-pec, RNA in situ) PMID:36068540
- bicra: (Segmentation:14-19 somites, RNA in situ)
- boc: (Pharyngula:Prim-5, RNA in situ); (Segmentation:20-25 somites, RNA in situ); 4 more
- bsk146: (Larval:Day 5, RNA in situ) PMID:16403448; (Pharyngula:Prim-25, RNA in situ) PMID:16403448; 3 more
- bsna: (Adult, RNA in situ) PMID:23173084
- bsnb: (Adult, RNA in situ) PMID:23173084
- btbd6a: (Pharyngula:Prim-5, RNA in situ) PMID:20080956; (Segmentation:20-25 somites, RNA in situ) PMID:20080956
- btg2: (Pharyngula:Prim-5, RNA in situ)
- bysl: (Pharyngula:Prim-25, RNA in situ); (Hatching:Long-pec, RNA in situ); 2 more
- bzw1a: (Pharyngula:High-pec, RNA in situ) PMID:18356958; (Hatching:Pec-fin, RNA in situ) PMID:18356958; 7 more
- c2cd4a: (Pharyngula:Prim-15, RNA in situ) PMID:33492421
- ca16b: (Pharyngula:Prim-25, RNA in situ); (Hatching:Long-pec, RNA in situ); 1 more
- cacnb1: (Pharyngula:Prim-5, RNA in situ) PMID:16368137
- cacnb3a: (Pharyngula:Prim-5, RNA in situ) PMID:19035348
- cacnb4a: (Pharyngula:Prim-5, RNA in situ) PMID:19035348; (Segmentation:14-19 somites, RNA in situ) PMID:18682574
- cacnb4b: (Pharyngula:Prim-5, RNA in situ) PMID:19035348; (Segmentation:14-19 somites, RNA in situ) PMID:18682574
- calr: (Pharyngula:Prim-15, RNA in situ); (Pharyngula:Prim-25, RNA in situ)
- camk1db: (Hatching:Long-pec, RNA in situ) PMID:22107949
- camk2a: (Hatching:Long-pec, RNA in situ) PMID:17103413; (Larval:Protruding-mouth, RNA in situ) PMID:17103413
- camk2b1 (calcium/calmodulin dependent protein kinase II beta 1): (Larval:Protruding-mouth, RNA in situ) PMID:17103413; (Hatching:Long-pec, RNA in situ) PMID:17103413
- camk2b2: (Pharyngula:Prim-5, RNA in situ) PMID:19345202; (Larval:Protruding-mouth, RNA in situ) PMID:19345202; 1 more
- camk2d1: (Hatching:Long-pec, RNA in situ) PMID:17103413
- camk2d2: (Hatching:Long-pec, RNA in situ) PMID:17103413; (Larval:Protruding-mouth, RNA in situ) PMID:17103413
- camk2g1: (Larval:Protruding-mouth, RNA in situ) PMID:17103413
- camk2g2: (Larval:Protruding-mouth, RNA in situ) PMID:17103413
- camk2n2b: (Hatching:Long-pec, RNA in situ); (Hatching:Long-pec, RNA in situ) PMID:20925123; 7 more
- camkvb: (Segmentation:26+ somites, RNA in situ); (Segmentation:20-25 somites, RNA in situ); 1 more
- casr: (Adult, RT-PCR) PMID:24169558
- catip: (Hatching:Long-pec, RNA in situ) PMID:24475127
- ccdc40: (Segmentation:26+ somites, RNA in situ); (Segmentation:20-25 somites, RNA in situ); 1 more
- ccl33.2: (Pharyngula:Prim-5, RNA in situ) PMID:29760055
- ccl33.3: (Pharyngula:Prim-5, RNA in situ) PMID:29760055
- ccnd1: (Pharyngula:Prim-25, RNA in situ); (Segmentation:14-19 somites, RNA in situ); 1 more
- ccng2: (Segmentation:14-19 somites, RNA in situ)
- cd151l: (Pharyngula:High-pec, RNA in situ); (Hatching:Long-pec, RNA in situ)
- cd82a: (Pharyngula:Prim-5, RNA in situ)
- cdc25b: (Segmentation:14-19 somites, RNA in situ) PMID:17969147; (Segmentation:14-19 somites, RNA in situ); 5 more
- cdh1: (Hatching:Long-pec, RT-PCR) PMID:16774849
- cdh7a: (Pharyngula:Prim-5, RNA in situ) PMID:16774849
- cdk2: (Pharyngula:Prim-15, RNA in situ); (Hatching:Long-pec, RNA in situ); 2 more
- cdkn1ca: (Segmentation:14-19 somites, RNA in situ)
- celf2 (cugbp, Elav-like family member 2): (Pharyngula:Prim-25, RNA in situ); (Pharyngula:Prim-15, RNA in situ); 1 more
- celsr1b: (Segmentation:26+ somites, RNA in situ) PMID:35213071
- celsr2: (Segmentation:14-19 somites, RNA in situ) PMID:35213071
- cenpw: (Pharyngula:Prim-5, RNA in situ) PMID:21838932; (Hatching:Long-pec, RNA in situ) PMID:21838932
- chek1: (Pharyngula:Prim-5, RNA in situ)
- chfr: (Pharyngula:Prim-15, RNA in situ); (Segmentation:14-19 somites, RNA in situ); 4 more
- chl1a (cell adhesion molecule L1 like a): (Segmentation:14-19 somites, RNA in situ) PMID:32902807
- chmp2ba: (Larval:Day 4, RNA in situ) PMID:30165106
- chmp2bb: (Hatching:Long-pec, RNA in situ) PMID:30165106; (Larval:Protruding-mouth, RNA in situ) PMID:30165106; 1 more
- chrna4b (cholinergic receptor, nicotinic, alpha 4b): (Pharyngula:Prim-5, RNA in situ) PMID:19301390
- chrna6: (Pharyngula:Prim-5, RNA in situ) PMID:19301390
- chst11: (Pharyngula:Prim-5, RNA in situ) PMID:25793894; (Pharyngula:Prim-25, RNA in situ) PMID:25793894; 2 more
- cirbpa: (Pharyngula:Prim-25, RNA in situ); (Hatching:Long-pec, RNA in situ); 1 more
- ckbb: (Segmentation:14-19 somites, RNA in situ); (Segmentation:14-19 somites, RNA in situ) PMID:11731259
- clstn1: (Segmentation:14-19 somites, RNA in situ) PMID:25009257; (Pharyngula:Prim-5, RNA in situ) PMID:25009257; 2 more
- clstn3: (Pharyngula:Prim-5, RNA in situ) PMID:25463516
- clybl: (Segmentation:14-19 somites, RNA in situ)
- cnn2: (Pharyngula:Prim-15, RNA in situ) PMID:16317011; (Pharyngula:Prim-5, RNA in situ) PMID:16317011
- cnrip1a: (Juvenile:Days 30-44, RNA in situ) PMID:36553541; (Larval:Day 5, RNA in situ) PMID:36553541
- cobl (cordon-bleu WH2 repeat protein): (Hatching:Long-pec, RNA in situ) PMID:23203810; (Pharyngula:Prim-5, RNA in situ) PMID:23203810
- col12a1a: (Pharyngula:Prim-5, immunohistochemistry) PMID:18983916
- col14a1a: (Segmentation:20-25 somites, RNA in situ); (Pharyngula:Prim-5, RNA in situ); 1 more
- col15a1b: (Pharyngula:Prim-15, RNA in situ); (Pharyngula:Prim-25, RNA in situ); 2 more
- col18a1a: (Pharyngula:Prim-5, RNA in situ) PMID:19895802; (Hatching:Long-pec, RNA in situ) PMID:19895802
- col2a1b: (Hatching:Long-pec, RNA in situ) PMID:21420398
- coro1b: (Pharyngula:Prim-5, RNA in situ); (Segmentation:26+ somites, RNA in situ); 1 more
- cox4i2: (Segmentation:14-19 somites, RNA in situ)
- crabp2a: (Pharyngula:Prim-25, RNA in situ); (Pharyngula:Prim-5, RNA in situ); 8 more
- crb1: (Hatching:Long-pec, RNA in situ) PMID:16713951
- crlf3: (Pharyngula:Prim-5, RNA in situ)
- csgalnact2: (Pharyngula:Prim-25, RNA in situ) PMID:23703795
- csnk1a1: (Hatching:Long-pec, RNA in situ) PMID:18064361
- csnk1g2a: (Pharyngula:Prim-5, RNA in situ) PMID:18064361; (Hatching:Long-pec, RNA in situ) PMID:18064361
- csrnp1b: (Segmentation:20-25 somites, RNA in situ); (Segmentation:20-25 somites, RNA in situ) PMID:19544579; 7 more
- ctcf: (Pharyngula:Prim-5, RNA in situ) PMID:16647825
- ctslb: (Hatching:Long-pec, RNA-seq) PMID:41650465
- cul4a: (Hatching:Long-pec, RNA in situ) PMID:20223979
- cux2a: (Segmentation:14-19 somites, RNA in situ)
- cxcl12a: (Hatching:Pec-fin, RNA in situ) PMID:25106852
- cybb: (Pharyngula:Prim-25, RNA in situ) PMID:26662995; (Pharyngula:Prim-5, RNA in situ) PMID:26662995; 1 more
- cygb2: (Larval:Protruding-mouth, RNA in situ) PMID:33358912; (Pharyngula:Prim-25, RNA in situ) PMID:33358912
- cyp19a1b (cytochrome P450 family 19 subfamily A member 1b): (Adult, immunohistochemistry) PMID:17206614
- cyp1b1: (Adult, RT-PCR) PMID:34685728
- cyp26b1 (cytochrome P450 family 26 subfamily B member 1): (Pharyngula:Prim-25, RNA in situ) PMID:18193022
- cyribb: (Segmentation:26+ somites, RNA in situ); (Pharyngula:Prim-5, RNA in situ); 3 more
- dab1a: (Pharyngula:Prim-15, RNA in situ) PMID:16520940; (Hatching:Long-pec, RNA in situ) PMID:16520940; 2 more
- dab1b: (Larval:Protruding-mouth, RNA in situ) PMID:22364494
- dacha: (Hatching:Long-pec, RNA in situ) PMID:11850192; (Larval:Protruding-mouth, RNA in situ) PMID:11850192; 3 more
- dachc: (Segmentation:20-25 somites, RNA in situ) PMID:11850192
- dachd: (Pharyngula:High-pec, RNA in situ); (Segmentation:26+ somites, RNA in situ); 5 more
- dao.2 (D-amino acid oxidase, tandem duplicate 2): (Pharyngula:Prim-15, RNA in situ)
- dbpa: (Hatching:Long-pec, RNA in situ) PMID:20854132
- dbx1a: (Pharyngula:Prim-25, RNA in situ); (Pharyngula:Prim-5, RNA in situ); 2 more
- dcaf7: (Segmentation:20-25 somites, RNA in situ) PMID:16759393
- ddit4: (Segmentation:14-19 somites, RNA in situ)
- ddx18: (Pharyngula:Prim-25, RNA in situ); (Pharyngula:High-pec, RNA in situ); 2 more
- dennd1b: (Hatching:Long-pec, RNA in situ) PMID:26426478
- dennd5b: (Segmentation:26+ somites, RNA in situ) PMID:40996562; (Pharyngula:Prim-5, RNA in situ) PMID:40996562; 1 more
- depdc5: (Segmentation:14-19 somites, RNA in situ) PMID:29861134; (Pharyngula:Prim-15, RNA in situ) PMID:29861134; 1 more
- desi1a: (Pharyngula:Prim-5, RNA in situ); (Segmentation:20-25 somites, RNA in situ); 1 more
- desi2: (Pharyngula:Prim-25, RNA in situ); (Pharyngula:Prim-15, RNA in situ)
- dio3b: (Pharyngula:Prim-5, RNA in situ) PMID:25004091
- disc1: (Pharyngula:Prim-5, RNA in situ) PMID:21859895
- dla: (Hatching:Long-pec, RNA in situ) PMID:19924821; (Hatching:Long-pec, RNA in situ); 11 more
- dlc: (Segmentation:20-25 somites, RNA in situ); (Pharyngula:Prim-5, RNA in situ); 3 more
- dld: (Pharyngula:Prim-5, RNA in situ) PMID:29276941
- dlx1a: (Adult, RT-PCR) PMID:32497078; (Pharyngula:Prim-25, RNA in situ) PMID:20658694; 4 more
- dlx2a: (Pharyngula:Prim-5, RNA in situ) PMID:25281006; (Pharyngula:Prim-5, RNA in situ) PMID:25105228; 28 more
- dlx2b: (Larval:Protruding-mouth, RNA in situ) PMID:22152679; (Larval:Protruding-mouth, RNA in situ) PMID:16831836; 4 more
- dlx5a: (Adult, RNA in situ) PMID:32497078; (Larval:Protruding-mouth, RNA in situ) PMID:16509892; 3 more
- dlx6a: (Larval:Protruding-mouth, RNA in situ) PMID:16509892; (Adult, RNA in situ) PMID:32497078; 1 more
- dmbx1a: (Adult, RT-PCR) PMID:16733737
- dmrta2: (Pharyngula:Prim-5, RNA in situ) PMID:25489906
- dmtn: (Hatching:Long-pec, RNA in situ)
- dnttip2: (Hatching:Long-pec, RNA in situ); (Pharyngula:High-pec, RNA in situ)
- doc2a: (Hatching:Long-pec, RNA in situ) PMID:40597089; (Larval:Day 5, RNA in situ) PMID:40597089; 1 more
- doc2b: (Pharyngula:Prim-5, RNA in situ) PMID:40597089; (Hatching:Long-pec, RNA in situ) PMID:40597089; 1 more
- dock8: (Pharyngula:High-pec, RNA in situ); (Hatching:Long-pec, RNA in situ)
- dph2: (Pharyngula:Prim-5, RNA in situ)
- draxina: (Segmentation:10-13 somites, RNA in situ) PMID:22265871; (Segmentation:14-19 somites, RNA in situ) PMID:22265871
- dtna (dystrobrevin, alpha): (Segmentation:20-25 somites, RNA in situ) PMID:18042440
- dtx1: (Segmentation:14-19 somites, RNA in situ) PMID:26714454; (Larval:Protruding-mouth, RNA in situ) PMID:26714454; 2 more
- duox: (Pharyngula:Prim-25, RNA in situ) PMID:26662995; (Pharyngula:Prim-5, RNA in situ) PMID:26662995; 1 more
- dusp1: (Segmentation:14-19 somites, RNA in situ); (Segmentation:20-25 somites, RNA in situ); 2 more
- dusp5 (dual specificity phosphatase 5): (Hatching:Long-pec, RNA in situ) PMID:15802528
- dusp6: (Segmentation:14-19 somites, RNA in situ) PMID:16474387
- dusp8a: (Segmentation:14-19 somites, RNA in situ)
- dyrk1aa: (Larval:Day 5, RNA in situ) PMID:34090874; (Larval:Protruding-mouth, RNA in situ) PMID:31043432; 2 more
- dyrk1ab: (Pharyngula:Prim-5, RNA in situ) PMID:31043432; (Larval:Day 5, RNA in situ) PMID:34090874; 2 more
- efna2a: (Pharyngula:Prim-5, RNA in situ) PMID:17634100
- efnb1: (Segmentation:26+ somites, RNA in situ); (Segmentation:20-25 somites, RNA in situ); 5 more
- efnb2a: (Pharyngula:Prim-5, RNA in situ) PMID:18046332
- efnb3b: (Segmentation:14-19 somites, RNA in situ); (Segmentation:20-25 somites, RNA in situ); 4 more
- eftud2: (Larval:Protruding-mouth, RNA in situ) PMID:26118977; (Hatching:Long-pec, RNA in situ) PMID:26118977
- egr1: (Pharyngula:Prim-5, RNA in situ); (Larval:Day 5, RNA in situ); 4 more
- eif2s1b: (Hatching:Long-pec, RNA in situ); (Pharyngula:High-pec, RNA in situ)
- eif6: (Hatching:Long-pec, RNA in situ); (Pharyngula:Prim-25, RNA in situ); 2 more
- elavl3: (Segmentation:14-19 somites, RNA in situ); (Larval:Day 5, immunohistochemistry) PMID:39215931; 3 more
- elovl4a: (Segmentation:14-19 somites, RNA in situ)
- eml2: (Segmentation:14-19 somites, RNA in situ); (Pharyngula:Prim-25, RNA in situ)
- emx1: (Pharyngula:Prim-5, RNA in situ) PMID:23902762; (Pharyngula:Prim-5, RNA in situ) PMID:40088134; 11 more
- emx2: (Pharyngula:Prim-5, RNA in situ) PMID:23747543
- emx3: (Segmentation:14-19 somites, RNA in situ) PMID:10068636; (Segmentation:10-13 somites, RNA in situ) PMID:11133157; 3 more
- enc1: (Segmentation:10-13 somites, RNA in situ) PMID:23843192
- enc3: (Pharyngula:Prim-5, RNA in situ)
- endouc: (Pharyngula:Prim-25, RNA in situ) PMID:28610924; (Hatching:Long-pec, RNA in situ) PMID:28610924; 3 more
- epha4a (eph receptor A4a): (Segmentation:20-25 somites, RNA in situ); (Pharyngula:Prim-5, RNA in situ); 13 more
- epha4b (eph receptor A4b): (Segmentation:14-19 somites, RNA in situ) PMID:7946344; (Pharyngula:Prim-5, RNA in situ); 1 more
- epha7: (Pharyngula:Prim-5, RNA in situ) PMID:8806819; (Pharyngula:Prim-25, RNA in situ) PMID:8806819; 1 more
- ephb3a: (Pharyngula:Prim-5, RNA in situ); (Segmentation:20-25 somites, RNA in situ); 2 more
- ephb4b: (Segmentation:14-19 somites, RNA in situ)
- epoa: (Larval:Protruding-mouth, RNA in situ) PMID:17706649; (Larval:Day 5, RNA in situ) PMID:17706649; 7 more
- eps8a: (Pharyngula:Prim-15, RNA in situ); (Segmentation:26+ somites, RNA in situ); 3 more
- erbb4a (erb-b2 receptor tyrosine kinase 4a): (Larval:Day 4, RNA in situ) PMID:30165106; (Larval:Protruding-mouth, RNA in situ) PMID:30165106
- erbb4b: (Hatching:Long-pec, RNA in situ) PMID:30165106; (Larval:Day 4, RNA in situ) PMID:30165106; 1 more
- ets1: (Segmentation:14-19 somites, RNA in situ)
- etv4: (Pharyngula:Prim-5, RNA in situ) PMID:19500562
- etv5b: (Segmentation:20-25 somites, RNA in situ); (Pharyngula:Prim-5, RNA in situ) PMID:23250211; 4 more
- ewsr1a: (Larval:Protruding-mouth, RNA in situ) PMID:30165106; (Larval:Day 4, RNA in situ) PMID:30165106; 1 more
- ewsr1b: (Larval:Protruding-mouth, RNA in situ) PMID:30165106; (Larval:Day 4, RNA in situ) PMID:30165106; 1 more
- exosc6: (Segmentation:14-19 somites, RNA in situ)
- fabp7a: (Segmentation:20-25 somites, RNA in situ); (Pharyngula:Prim-25, RNA in situ); 3 more
- fam107b: (Segmentation:14-19 somites, RNA in situ)
- fam43b: (Hatching:Long-pec, RNA in situ) PMID:19542019
- fanca: (Segmentation:14-19 somites, RNA in situ) PMID:19101574; (Larval:Protruding-mouth, RNA in situ) PMID:19101574
- fancc: (Pharyngula:Prim-5, RNA in situ) PMID:19101574
- fbl: (Pharyngula:Prim-15, RNA in situ); (Pharyngula:Prim-5, RNA in situ); 5 more
- fbrsl1: (Hatching:Long-pec, RNA in situ) PMID:28626003
- fez1: (Segmentation:14-19 somites, RNA in situ); (Segmentation:26+ somites, RNA in situ); 2 more
- fezf2: (Segmentation:14-19 somites, RNA in situ) PMID:16549779; (Segmentation:14-19 somites, RNA in situ); 13 more
- fgf16: (Segmentation:14-19 somites, RNA in situ) PMID:25357195; (Pharyngula:Prim-5, RNA in situ) PMID:25357195
- fgf19 (fibroblast growth factor 19): (Segmentation:10-13 somites, RNA in situ) PMID:16256099; (Pharyngula:Prim-5, RNA in situ) PMID:16256099
- fgf3: (Segmentation:10-13 somites, RNA in situ) PMID:31036752; (Pharyngula:Prim-5, RNA in situ)
- fgf8a: (Hatching:Long-pec, RNA in situ); (Segmentation:26+ somites, RNA in situ); 10 more
- fgfr1a: (Hatching:Long-pec, RNA in situ); (Segmentation:10-13 somites, RNA in situ) PMID:15707958; 10 more
- fgfr2: (Larval:Protruding-mouth, RNA in situ) PMID:23850987; (Segmentation:14-19 somites, RNA in situ); 12 more
- fgfr3: (Larval:Protruding-mouth, RNA in situ) PMID:23850987; (Hatching:Pec-fin, RNA in situ) PMID:23850987; 2 more
- fgfr4: (Larval:Protruding-mouth, RNA in situ) PMID:23850987; (Hatching:Pec-fin, RNA in situ) PMID:23850987; 2 more
- fgfrl1a: (Pharyngula:Prim-5, RNA in situ); (Segmentation:26+ somites, RNA in situ); 3 more
- fkbp3: (Hatching:Long-pec, RNA in situ); (Pharyngula:Prim-15, RNA in situ); 2 more
- flcn: (Pharyngula:Prim-5, RNA in situ) PMID:27391801
- fmnl1a: (Pharyngula:Prim-5, RNA in situ) PMID:23072729
- fmnl1b (formin like 1b): (Pharyngula:Prim-5, RNA in situ) PMID:23072729
- fmnl2b: (Pharyngula:Prim-5, RNA in situ) PMID:23072729
- fmr1: (Hatching:Long-pec, RNA in situ) PMID:34388204; (Larval:Day 4, RNA in situ) PMID:34388204
- fosaa: (Pharyngula:Prim-5, RNA in situ) PMID:36077499
- fosab: (Larval:Days 7-13, RNA in situ) PMID:25842247
- fosl1a: (Pharyngula:Prim-5, RNA in situ) PMID:36077499
- fosl2: (Hatching:Long-pec, RNA in situ) PMID:36077499; (Pharyngula:Prim-5, RNA in situ) PMID:36077499
- foxa1: (Hatching:Pec-fin, RNA in situ) PMID:15677724
- foxa2 (forkhead box A2): (Hatching:Long-pec, RNA in situ) PMID:22011226; (Hatching:Long-pec, RNA in situ) PMID:25520628; 1 more
- foxb1a: (Pharyngula:Prim-5, RNA in situ) PMID:38850245
- foxb1b: (Pharyngula:Prim-5, RNA in situ) PMID:38850245
- foxc1b: (Larval:Protruding-mouth, RNA in situ) PMID:39415595
- foxd1: (Pharyngula:Prim-25, RNA in situ); (Segmentation:26+ somites, RNA in situ); 3 more
- foxd7: (Larval:Protruding-mouth, RNA in situ) PMID:31917260; (Hatching:Long-pec, RNA in situ) PMID:31917260; 1 more
- foxg1a: (Pharyngula:Prim-5, RNA in situ) PMID:37283310
- foxg1c: (Segmentation:10-13 somites, RNA in situ) PMID:19379839; (Segmentation:14-19 somites, RNA in situ) PMID:19379839
- foxl1 (forkhead box L1): (Segmentation:10-13 somites, RNA in situ) PMID:16980626; (Segmentation:14-19 somites, RNA in situ) PMID:16980626; 1 more
- foxn4: (Segmentation:10-13 somites, RNA in situ) PMID:15464224; (Segmentation:20-25 somites, RNA in situ) PMID:15464224
- fpgs: (Pharyngula:High-pec, RNA in situ); (Hatching:Long-pec, RNA in situ)
- frem3: (Segmentation:14-19 somites, RNA in situ)
- fsta: (Segmentation:20-25 somites, RNA in situ) PMID:33925390; (Pharyngula:Prim-5, RNA in situ) PMID:33925390; 4 more
- fus: (Hatching:Long-pec, RNA in situ) PMID:30165106; (Larval:Protruding-mouth, RNA in situ) PMID:30165106; 1 more
- fxyd6: (Segmentation:20-25 somites, RNA in situ); (Pharyngula:Prim-25, RNA in situ); 5 more
- fzd5: (Pharyngula:Prim-15, RNA in situ) PMID:23349976; (Segmentation:14-19 somites, RNA in situ) PMID:23349976
- fzd7a: (Hatching:Long-pec, RNA in situ) PMID:19595791; (Pharyngula:Prim-5, RNA in situ); 4 more
- fzd8a: (Segmentation:14-19 somites, RNA in situ) PMID:23349976; (Segmentation:14-19 somites, RNA in situ); 8 more
- fzd9b: (Segmentation:14-19 somites, RNA in situ) PMID:23349976
- gabarapa: (Larval:Protruding-mouth, RNA in situ) PMID:20111057
- gabra1: (Larval:Day 5, RNA in situ) PMID:33737538
- gabra2a: (Hatching:Long-pec, RNA in situ) PMID:29124181; (Larval:Day 5, RNA in situ) PMID:33737538; 1 more
- gabra3: (Larval:Day 5, RNA in situ) PMID:33737538
- gabra4: (Larval:Day 5, RNA in situ) PMID:39215931; (Larval:Day 5, RNA in situ) PMID:33737538; 1 more
- gabra5: (Larval:Day 5, RNA in situ) PMID:33737538
- gabra6a: (Larval:Day 5, RNA in situ) PMID:33737538
- gabra6b: (Larval:Day 5, RNA in situ) PMID:33737538
- gabrb1: (Larval:Day 5, RNA in situ) PMID:33737538
- gabrb2a (gamma-aminobutyric acid type A receptor subunit beta2a): (Larval:Day 5, RNA in situ) PMID:33737538
- gabrb3: (Larval:Day 5, RNA in situ) PMID:33737538
- gabrb4: (Larval:Day 5, RNA in situ) PMID:33737538
- gabrd: (Larval:Day 5, RNA in situ) PMID:33737538
- gabrg1: (Larval:Day 5, RNA in situ) PMID:33737538
- gabrg2: (Larval:Day 5, RNA in situ) PMID:33737538
- gabrg3: (Larval:Day 5, RNA in situ) PMID:33737538
- gabrr1: (Larval:Day 5, RNA in situ) PMID:33737538
- gabrr2a: (Larval:Day 5, RNA in situ) PMID:33737538
- gabrr2b: (Larval:Day 5, RNA in situ) PMID:33737538
- gabrr3a: (Larval:Day 5, RNA in situ) PMID:33737538
- gabrr3b: (Larval:Day 5, RNA in situ) PMID:33737538
- gabrz: (Larval:Day 5, RNA in situ) PMID:33737538
- gad1b: (Pharyngula:Prim-5, RNA in situ) PMID:24929233; (Pharyngula:Prim-5, RNA in situ) PMID:32197942; 5 more
- gad2: (Pharyngula:Prim-5, RNA in situ) PMID:23747543; (Adult, RNA in situ) PMID:32497078
- gak: (Segmentation:14-19 somites, RNA in situ) PMID:20082716
- galnt8b.1: (Hatching:Long-pec, RNA in situ) PMID:25026003
- gapdhs (glyceraldehyde-3-phosphate dehydrogenase, spermatogenic): (Pharyngula:Prim-5, RNA in situ); (Hatching:Long-pec, RNA in situ); 5 more
- gart: (Pharyngula:High-pec, RNA in situ); (Hatching:Long-pec, RNA in situ)
- gas2l3: (Segmentation:20-25 somites, RNA in situ) PMID:25131197; (Segmentation:14-19 somites, RNA in situ) PMID:25131197; 1 more
- gas7a: (Pharyngula:Prim-5, RNA in situ) PMID:23086717; (Pharyngula:Prim-25, RNA in situ) PMID:23086717; 1 more
- gfap (glial fibrillary acidic protein): (Larval:Protruding-mouth, immunohistochemistry) PMID:38235293; (Hatching:Long-pec, RNA in situ) PMID:27143125; 20 more
- gfod1: (Pharyngula:Prim-5, RNA in situ) PMID:32197942; (Segmentation:14-19 somites, RNA in situ) PMID:32197942
- gja1b: (Hatching:Long-pec, RNA in situ) PMID:15895415
- gjc4b: (Segmentation:20-25 somites, RNA in situ); (Pharyngula:Prim-5, RNA in situ); 1 more
- gli1: (Segmentation:14-19 somites, RNA in situ); (Segmentation:14-19 somites, RNA in situ) PMID:18358464; 5 more
- gli2a: (Pharyngula:Prim-5, RNA in situ) PMID:20122919; (Pharyngula:Prim-5, RNA in situ) PMID:18358464; 1 more
- gli3: (Segmentation:14-19 somites, RNA in situ) PMID:21539831; (Segmentation:10-13 somites, RNA in situ) PMID:15617692; 2 more
- gnai2b: (Pharyngula:Prim-15, RNA in situ); (Hatching:Long-pec, RNA in situ); 5 more
- gnao1b: (Pharyngula:Prim-15, RNA in situ); (Pharyngula:Prim-25, RNA in situ)
- gnav1: (Pharyngula:Prim-5, RNA in situ) PMID:38727814
- gne: (Pharyngula:Prim-5, RNA in situ) PMID:24488768
- gnrh3 (gonadotropin-releasing hormone 3): (Hatching:Long-pec, RNA in situ) PMID:16934393; (Pharyngula:Prim-5, RNA in situ) PMID:16934393; 2 more
- gpia: (Pharyngula:Prim-5, RNA in situ); (Pharyngula:Prim-15, RNA in situ); 5 more
- gpm6aa (glycoprotein M6Aa): (Segmentation:14-19 somites, RNA in situ) PMID:16289898
- gpt2: (Pharyngula:High-pec, RNA in situ); (Hatching:Long-pec, RNA in situ)
- greb1l: (Pharyngula:Prim-5, RNA in situ) PMID:16888327
- grin1a: (Pharyngula:Prim-5, RNA in situ) PMID:16123982; (Hatching:Long-pec, RNA in situ) PMID:16123982
- grin1b: (Pharyngula:Prim-5, RNA in situ) PMID:16123982; (Hatching:Long-pec, RNA in situ) PMID:16123982
- grin2db: (Pharyngula:Prim-5, RNA in situ) PMID:16123982; (Hatching:Long-pec, RNA in situ) PMID:16123982
- grk3: (Pharyngula:Prim-5, RNA in situ) PMID:19502428
- grnb: (Pharyngula:Prim-5, RNA in situ) PMID:16277664
- gsna: (Pharyngula:Prim-25, RNA in situ); (Pharyngula:Prim-5, RNA in situ)

Identifier: ZFA:0000109
Synonyms: prosencephalon
Parent terms: is a anatomical entity; is a multi-tissue structure; part of brain
Child terms with annotated genes: telencephalon (1833); diencephalon (2112); forebrain ventricle (15); telencephalon diencephalon boundary (5); thalamic eminence (27); lateral forebrain bundle (9)
